# Hoxa5 (homeobox A5)

Organism: Mus musculus
Source: TFLink, small- and large-scale evidence

Targets (7):
- Trp53 (transformation related protein 53)
- Hoxa5 (homeobox A5)
- Vim (vimentin)
- Ncam1 (neural cell adhesion molecule 1)
- Ptx3 (pentraxin related gene)
- Igfbp1 (insulin-like growth factor binding protein 1)
- Th (tyrosine hydroxylase)
